Set: MP:0009815 decreased prostaglandin level
Species: Mus musculus
Database: Enrichr library MGI Mammalian Phenotype 2017
Set type: genes associated with a phenotype

Genes (12):
Lepr, Ptgis, Ptges3, Ptges, Fads2, Ptgs2, Fads1, Lpar3, Ptgs1, Abcc4, Nos3, Ptgdr2
